Organism: Rattus norvegicus
Source: Alliance of Genome Resources disease annotations
Evidence codes: IDA direct assay; IEA electronic annotation

Associated genes (8):
- Bmp4 (bone morphogenetic protein 4): marker via orthology, IEA based on BMP4 (Hsa)
- Eif4ebp1 (eukaryotic translation initiation factor 4E binding protein 1): implicated, IDA PMID:12384518
- Flna (filamin A): marker via orthology, IEA based on FLNA (Hsa)
- Mmp9 (matrix metallopeptidase 9): marker via orthology, IEA based on MMP9 (Hsa)
- Rheb (Ras homolog, mTORC1 binding): implicated via orthology, IEA based on Rheb (Dme)
- Rhebl1 (RHEB like 1): implicated via orthology, IEA based on Rheb (Dme)
- Tsc1 (TSC complex subunit 1): implicated via orthology, IEA based on TSC1 (Hsa); IEA based on TSC1 (Hsa), Tsc1 (Mmu)
- Tsc2 (TSC complex subunit 2): implicated via orthology, IEA based on TSC2 (Hsa), Tsc2 (Mmu), gig (Dme), tsc2 (Dre) | marker via orthology, IEA based on TSC2 (Hsa)

Further genes annotated to more specific terms (1):
Ifng

Disease: tuberous sclerosis
A hamartoma syndrome that is characterized by the growth of numerous noncancerous tumors in many parts of the body.
Identifier: DOID:13515
Synonyms: adenoma sebaceum; Bourneville's Disease; Bourneville's Syndrome; Bourneville disease; Bourneville phacomatosis; Bourneville phakomatosis
Parent terms: is a autosomal dominant disease; is a hamartoma syndrome; is a Multiple Primary Neoplasms; is a Nervous System Heredodegenerative Disorders; is a Neurocutaneous Syndromes; is a Malformations of Cortical Development, Group I; is a Hereditary Neoplastic Syndromes
Child terms with annotated genes: tuberous sclerosis 1 (1); tuberous sclerosis 2 (2)
